# positive regulation of heart rate by epinephrine-norepinephrine (GO:0001996)

Organism: Mus musculus
Source: miEAA, GO Annotations indirect mature

microRNAs (14):
mmu-miR-466p-5p, mmu-miR-133a-3p, mmu-miR-466k, mmu-miR-466i-5p, mmu-miR-466e-5p, mmu-miR-466l-5p, mmu-miR-511-5p, mmu-miR-1198-5p, mmu-miR-1187, mmu-miR-1897-5p, mmu-miR-466d-5p, mmu-miR-129-5p, mmu-miR-511-3p, mmu-miR-466a-5p
